Relations of Homo sapiens HSPA5 in curated interaction databases, through Pathway Commons (part 1 of 3)

HSPA5 interacts with A2M (IntAct/BioGRID/HPRD) [PMID 12194978, 17174955]; AAK1 (IntAct/BioGRID) [PMID 26496610, 36736316]; AAR2 (BioGRID) [PMID 28515276]; ABCC6 (BioGRID) [PMID 29704455]; ABCF2 (BioGRID) [PMID 35831314]; ABCF3 (IntAct/BioGRID) [PMID 26496610]; ACADVL (HPRD) [PMID 16212417]; ACAP1 (BioGRID) [PMID 36042349]; ACE2 (IntAct/BioGRID) [PMID 33965375, 34615619, 36057605, 36584595]; ACO2 (BioGRID) [PMID 27684187]; ACOT7 (BioGRID) [PMID 35831314]; ACP5 (BioGRID) [PMID 26186194, 33961781]; ACTA1 (BioGRID) [PMID 36042349]; ACTB (IntAct/BioGRID/HPRD) [PMID 16212417, 17174955, 24189400, 31536960, 35831314]; ACTG1 (BioGRID/HPRD) [PMID 16212417, 24189400, 36042349]; ACTG2 (HPRD) [PMID 16212417]; ACTN1 (BioGRID) [PMID 36042349]; ACTN4 (BioGRID/HPRD) [PMID 16212417, 36042349]; ACTR2 (BioGRID) [PMID 36042349]; ACTR3 (BioGRID) [PMID 34079125, 36042349]; ADAM21 (IntAct/BioGRID) [PMID 28514442]; ADAMTS1 (BioGRID) [PMID 33961781]; ADAMTS18 (IntAct/BioGRID) [PMID 28514442, 33961781]; ADAMTS4 (BioGRID) [PMID 33961781]; ADARB1 (BioGRID) [PMID 32433965].
HSPA5 interacts with ADIPOQ (BioGRID) [PMID 33961781]; ADRB2 (BioGRID) [PMID 23798571]; ADRM1 (BioGRID) [PMID 35831314]; ADSL (BioGRID) [PMID 27684187]; AGO4 (IntAct/BioGRID) [PMID 19167051, 36371565]; AGR2 (BioGRID) [PMID 30575818, 31436131]; AGT (IntAct/BioGRID) [PMID 28514442, 33961781]; AHCY (IntAct) [PMID 28877994]; AHCYL1 (BioGRID) [PMID 22939629]; AHNAK (IntAct/BioGRID) [PMID 26496610]; AHSA1 (BioGRID) [PMID 26693507]; AICDA (BioGRID) [PMID 23277564]; AIF1 (IntAct/BioGRID) [PMID 30021884]; AIMP1 (BioGRID) [PMID 35831314]; AIMP2 (BioGRID) [PMID 31792442]; AIRE (BioGRID) [PMID 15150263, 23443559]; AKAP1 (BioGRID) [PMID 34079125]; AKT1 (IntAct/BioGRID) [PMID 16027165, 21445305, 32164484]; ALB (HPRD) [PMID 16212417]; ALDH3B2 (BioGRID) [PMID 33961781]; ALK (IntAct/BioGRID) [PMID 35384245]; ALKBH3 (BioGRID) [PMID 25944111]; ALPP (IntAct) [PMID 17174955]; AMBRA1 (BioGRID) [PMID 25499913]; AMFR (BioGRID) [PMID 21343306, 25301734, 26119938].
HSPA5 interacts with AMY2A (BioGRID) [PMID 33961781]; ANAPC10 (HPRD) [PMID 15456888]; ANGPTL2 (IntAct/BioGRID) [PMID 28514442, 33961781]; ANKHD1 (BioGRID) [PMID 35831314]; ANKRD55 (BioGRID) [PMID 31620119]; ANO3 (IntAct/BioGRID) [PMID 26496610]; ANP32B (HPRD) [PMID 16212417]; ANPEP (BioGRID) [PMID 34709727, 36042349]; ANTXR1 (IntAct/BioGRID) [PMID 26186194, 28514442, 33961781]; ANXA2 (BioGRID) [PMID 36042349]; AP1M1 (BioGRID) [PMID 35831314]; APBB1 (IntAct) [PMID 24284412]; APC (IntAct/BioGRID) [PMID 20936779]; APC2 (HPRD) [PMID 16212417]; APOA2 (BioGRID) [PMID 33961781]; APOB (IntAct/BioGRID/HPRD) [PMID 12397072, 19164805]; APOD (IntAct) [PMID 17174955]; APOE (BioGRID) [PMID 31536960]; APP (IntAct/BioGRID) [PMID 30664241, 32814053, 33957083, 33961781]; AR (BioGRID) [PMID 15640154, 32206096, 32814769]; ARAF (BioGRID) [PMID 29777862]; ARHGAP24 (BioGRID) [PMID 36168627]; ARHGAP39 (IntAct/BioGRID) [PMID 30021884]; ARIH2 (BioGRID) [PMID 31253590]; ARL8B (IntAct) [PMID 17174955].
HSPA5 interacts with ARMC12 (BioGRID) [PMID 30026490]; ARMC5 (BioGRID) [PMID 35687106]; ARPC1B (BioGRID) [PMID 36042349]; ARPC3 (BioGRID) [PMID 36042349]; ARPC4 (BioGRID) [PMID 36042349]; ARPC5L (BioGRID) [PMID 36042349]; ARRB1 (IntAct/BioGRID) [PMID 17620599]; ARRB2 (IntAct/BioGRID) [PMID 17620599]; ARSA (BioGRID) [PMID 33961781]; ARSI (IntAct/BioGRID) [PMID 28514442, 33961781]; ARSK (BioGRID) [PMID 33961781]; ASAH1 (IntAct/BioGRID) [PMID 17174955, 35831314]; ASGR1 (BioGRID) [PMID 23233672]; ASGR2 (IntAct/BioGRID) [PMID 28514442, 33961781]; ASH2L (BioGRID) [PMID 35831314]; ASIP (BioGRID) [PMID 33961781]; ASPH (BioGRID) [PMID 33957083]; ASTL (BioGRID) [PMID 26186194, 33961781]; ASXL1 (BioGRID) [PMID 36180891]; ASXL2 (BioGRID) [PMID 36180891]; ASXL3 (BioGRID) [PMID 36180891]; ATF1 (BioGRID) [PMID 24189400, 25192599, 35831314]; ATF6 (IntAct) [PMID 27238082]; ATP1A1 (BioGRID) [PMID 35681168]; ATP1A3 (BioGRID) [PMID 36042349].
HSPA5 interacts with ATP1B1 (BioGRID) [PMID 33961781]; ATP1B3 (BioGRID) [PMID 33961781]; ATP5F1A (IntAct/BioGRID) [PMID 17174955, 22939629, 31536960, 35831314, 36042349]; ATP5F1B (IntAct/BioGRID) [PMID 17174955, 28892042, 31536960, 36042349]; ATP5MF (BioGRID) [PMID 36042349]; ATP5PB (BioGRID) [PMID 36042349]; ATP5PD (BioGRID) [PMID 31536960, 33957083, 36042349]; ATP5PF (BioGRID) [PMID 31536960]; ATP5PO (BioGRID) [PMID 31536960]; ATP6V0D1 (IntAct) [PMID 17174955]; ATP6V1A (IntAct) [PMID 17174955]; ATP6V1B2 (IntAct) [PMID 17174955]; ATXN1 (IntAct/BioGRID) [PMID 25959826]; ATXN3 (BioGRID) [PMID 30455355]; AURKA (BioGRID) [PMID 23443559]; AURKB (BioGRID) [PMID 23443559]; AZU1 (IntAct) [PMID 17174955]; B3GALT4 (BioGRID) [PMID 33961781]; B3GAT2 (BioGRID) [PMID 33961781]; B3GNT3 (BioGRID) [PMID 33961781]; B4GALT4 (IntAct/BioGRID) [PMID 28514442, 33961781]; B4GALT7 (BioGRID) [PMID 33961781]; B4GAT1 (BioGRID) [PMID 33961781]; BACE1 (IntAct) [PMID 20354142]; BAG1 (BioGRID) [PMID 34428256].
HSPA5 interacts with BAG2 (IntAct/BioGRID) [PMID 26496610]; BAG3 (BioGRID) [PMID 24080088]; BAG6 (IntAct/BioGRID) [PMID 26496610]; BAGE2 (BioGRID) [PMID 33961781]; BAP1 (BioGRID) [PMID 35446349]; BASP1 (BioGRID) [PMID 22939629, 35831314]; BCAN (BioGRID) [PMID 33961781]; BCAP31 (BioGRID) [PMID 31536960, 33957083, 34079125]; BCAR1 (IntAct/BioGRID/HPRD) [PMID 16169070]; BECN1 (BioGRID) [PMID 29669822]; BGLAP (BioGRID) [PMID 33961781]; BGLT3 (BioGRID) [PMID 32347575]; BIRC3 (BioGRID) [PMID 30948266]; BLK (IntAct/BioGRID) [PMID 31980649]; BMI1 (IntAct) [PMID 34316702]; BMP1 (IntAct/BioGRID) [PMID 28514442, 33961781]; BMP2K (BioGRID) [PMID 36736316]; BMP4 (BioGRID) [PMID 27684187]; BMPR1A (BioGRID) [PMID 27684187]; BMX (IntAct/BioGRID) [PMID 31980649]; BPIFB6 (BioGRID) [PMID 33961781]; BRAF (IntAct/BioGRID) [PMID 17979178, 27034005, 27684187, 31980649]; BRCA1 (BioGRID) [PMID 26831064]; BRD4 (IntAct/BioGRID) [PMID 22761572, 31239290]; BRD7 (BioGRID) [PMID 30940648].
HSPA5 interacts with BRICD5 (BioGRID) [PMID 33961781]; BRINP1 (BioGRID) [PMID 33961781]; BRINP2 (BioGRID) [PMID 33961781]; BRPF3 (IntAct) [PMID 32814053]; BSG (BioGRID) [PMID 28117675, 35831314]; BTF3 (BioGRID) [PMID 33644029]; BTLA (BioGRID) [PMID 33961781]; BTNL2 (BioGRID) [PMID 33961781]; BTRC (BioGRID) [PMID 36199071]; C1QBP (IntAct/HPRD) [PMID 16212417, 28892042]; C1QC (BioGRID) [PMID 33961781]; C1QTNF3 (BioGRID) [PMID 33961781]; C1QTNF9 (BioGRID) [PMID 33961781]; C6orf15 (BioGRID) [PMID 33961781]; C8A (BioGRID) [PMID 33961781]; C9orf78 (BioGRID) [PMID 35241646]; CA11 (BioGRID) [PMID 33961781]; CA6 (BioGRID) [PMID 33961781]; CACNG7 (BioGRID) [PMID 33961781]; CAD (IntAct/BioGRID) [PMID 26496610, 35831314]; CALD1 (BioGRID) [PMID 36042349]; CALR (BioGRID) [PMID 33957083, 35831314]; CALR3 (BioGRID) [PMID 31056421, 34079125]; CALU (IntAct/BioGRID) [PMID 24189400, 33957083, 34079125]; CAMKMT (BioGRID) [PMID 23349634].
HSPA5 interacts with CAND1 (IntAct/BioGRID) [PMID 21145461]; CANX (IntAct/BioGRID) [PMID 25239945, 33957083, 35271311, 36042349, 36877072]; CAP1 (BioGRID) [PMID 35831314]; CAPN6 (IntAct) [PMID 17174955]; CAPNS1 (BioGRID) [PMID 36042349]; CAPZA1 (BioGRID/HPRD) [PMID 16212417, 36042349]; CAPZA2 (HPRD) [PMID 16212417]; CAPZB (BioGRID) [PMID 35271311, 36042349]; CARM1 (BioGRID) [PMID 35831314]; CASP12 (BioGRID) [PMID 11943137]; CASP7 (BioGRID/HPRD) [PMID 11943137, 24080088]; CASP8 (IntAct) [PMID 19632185]; CASS4 (IntAct) [PMID 31413325]; CAV1 (IntAct) [PMID 19632185]; CBL (BioGRID) [PMID 19380743, 21203488]; CBX3 (BioGRID) [PMID 35831314]; CCDC168 (IntAct/BioGRID) [PMID 30021884]; CCDC183 (IntAct/BioGRID) [PMID 30021884]; CCDC50 (BioGRID) [PMID 36042349]; CCDC6 (BioGRID) [PMID 35384245, 35831314]; CCDC8 (BioGRID) [PMID 24711643]; CCNJL (IntAct/BioGRID) [PMID 26186194, 28514442, 33961781]; CCT6A (BioGRID) [PMID 35831314]; CCT8 (BioGRID) [PMID 36042349]; CD1E (BioGRID) [PMID 33961781].
HSPA5 interacts with CD44 (BioGRID) [PMID 36042349]; CD48 (BioGRID) [PMID 33961781]; CD8A (BioGRID) [PMID 33961781]; CDC20 (BioGRID) [PMID 23443559]; CDC34 (BioGRID) [PMID 29564676]; CDC37 (IntAct/BioGRID) [PMID 24189400]; CDC42BPG (BioGRID) [PMID 36042349]; CDC45 (BioGRID) [PMID 36042349]; CDC5L (IntAct/BioGRID) [PMID 20467437, 35831314]; CDC73 (BioGRID) [PMID 27462432]; CDH1 (BioGRID/HPRD) [PMID 16212417, 25468996]; CDHR4 (BioGRID) [PMID 33961781]; CDK2 (BioGRID) [PMID 21319273]; CDK7 (BioGRID) [PMID 36042349]; CDK9 (BioGRID) [PMID 17643375]; CDKN1A (BioGRID) [PMID 23443559]; CDKN2AIP (IntAct/BioGRID) [PMID 26496610]; CELA2B (BioGRID) [PMID 33961781]; CELA3A (BioGRID) [PMID 33961781]; CEP135 (IntAct) [PMID 35709258]; CEP250 (BioGRID) [PMID 23443559]; CEP290 (BioGRID) [PMID 36042349]; CEP57 (BioGRID) [PMID 23443559]; CEP70 (BioGRID) [PMID 23443559]; CEP72 (IntAct/BioGRID) [PMID 26496610].
HSPA5 interacts with CEP76 (BioGRID) [PMID 23443559]; CFB (BioGRID) [PMID 33961781]; CFL1 (BioGRID) [PMID 36042349]; CFTR (IntAct/BioGRID) [PMID 17110338, 22038833, 26618866, 29924966, 36012204]; CGNL1 (IntAct/BioGRID) [PMID 30021884]; CHCHD3 (BioGRID) [PMID 31536960]; CHD3 (BioGRID) [PMID 28977666]; CHD4 (BioGRID) [PMID 28977666]; CHID1 (BioGRID) [PMID 33957083, 33961781]; CHRAC1 (BioGRID) [PMID 36042349]; CHST12 (BioGRID) [PMID 33961781]; CHST2 (BioGRID) [PMID 33961781]; CHST6 (BioGRID) [PMID 33961781]; CHST8 (BioGRID) [PMID 33961781]; CHSY1 (BioGRID) [PMID 33961781]; CHSY3 (BioGRID) [PMID 33961781]; CIC (BioGRID) [PMID 29844126]; CIT (BioGRID) [PMID 31586073]; CKAP2 (BioGRID) [PMID 35271311]; CKAP4 (BioGRID) [PMID 33957083]; CKAP5 (IntAct/BioGRID) [PMID 26496610, 36042349]; CKMT1A (IntAct) [PMID 17174955]; CKMT1B (IntAct) [PMID 17174955]; CLASP2 (BioGRID) [PMID 35271311]; CLEC11A (BioGRID) [PMID 33961781].
HSPA5 interacts with CLEC14A (BioGRID) [PMID 23979707]; CLEC18A (IntAct/BioGRID) [PMID 26186194, 28514442, 33961781]; CLNS1A (BioGRID) [PMID 22863883, 36042349]; CLTC (BioGRID) [PMID 35831314, 36042349]; CLU (BioGRID) [PMID 22689054, 23457489]; CLUAP1 (BioGRID) [PMID 29615496]; CMA1 (BioGRID) [PMID 33961781]; CMYA5 (IntAct) [PMID 19343720]; CNN3 (BioGRID) [PMID 36042349]; CNPY2 (BioGRID) [PMID 33957083]; CNTNAP2 (IntAct) [PMID 22872700]; CNTNAP3 (BioGRID) [PMID 33961781]; CNTRL (IntAct/BioGRID) [PMID 30021884]; COBLL1 (BioGRID) [PMID 35831314]; COCH (BioGRID) [PMID 33961781]; COL18A1 (BioGRID) [PMID 33957083]; COL1A1 (IntAct) [PMID 26848503]; COL20A1 (BioGRID) [PMID 33961781]; COL8A2 (BioGRID) [PMID 33961781]; COLEC10 (HPRD) [PMID 16236267]; COLEC11 (BioGRID) [PMID 26186194, 33961781]; COLGALT1 (BioGRID) [PMID 33957083]; COMP (IntAct) [PMID 23956175]; COPA (BioGRID) [PMID 35271311]; COPS2 (BioGRID) [PMID 35831314].
HSPA5 interacts with COPS3 (BioGRID) [PMID 35831314]; COPS4 (BioGRID) [PMID 35831314]; COPS5 (IntAct/BioGRID) [PMID 18850735, 21145461, 35831314]; COPS6 (IntAct/BioGRID) [PMID 21145461, 35831314]; COPS7A (BioGRID) [PMID 35831314]; COPS7B (BioGRID) [PMID 35831314]; COPS8 (BioGRID) [PMID 35831314]; CORO1C (BioGRID) [PMID 36042349]; CORO2B (BioGRID) [PMID 36042349]; COX4I1 (BioGRID) [PMID 31536960]; COX5A (BioGRID) [PMID 31536960]; CPA2 (IntAct/BioGRID) [PMID 28514442, 33961781]; CPA5 (IntAct/BioGRID) [PMID 28514442, 33961781]; CPEB4 (BioGRID) [PMID 26546435]; CPOX (BioGRID) [PMID 35831314]; CPS1 (IntAct/BioGRID) [PMID 26496610]; CPT1A (BioGRID) [PMID 21988832]; CRISP2 (BioGRID) [PMID 33961781]; CRK (IntAct/BioGRID) [PMID 19380743, 31980649]; CRLF1 (BioGRID) [PMID 33961781]; CRP (IntAct/BioGRID) [PMID 30021884]; CRTC3 (IntAct/BioGRID) [PMID 26496610]; CRY1 (IntAct/BioGRID) [PMID 23133559, 25756610]; CSDE1 (BioGRID) [PMID 35831314]; CSE1L (IntAct/BioGRID) [PMID 26496610, 36042349].
HSPA5 interacts with CSH2 (BioGRID) [PMID 33961781]; CSK (IntAct/BioGRID) [PMID 31980649]; CSN1S1 (IntAct/BioGRID) [PMID 28514442]; CSNK2A1 (DIP/BioGRID) [PMID 20543829, 35271311]; CSNK2A2 (BioGRID) [PMID 35271311]; CSNK2B (DIP) [PMID 20543829]; CST11 (BioGRID) [PMID 33961781]; CTBP1 (IntAct) [PMID 31041561]; CTCF (BioGRID) [PMID 30459231]; CTDSPL2 (BioGRID) [PMID 35021089]; CTNNA1 (IntAct/BioGRID/HPRD) [PMID 16212417, 26496610]; CTNNB1 (BioGRID/HPRD) [PMID 16212417, 27684187]; CTSG (IntAct/BioGRID) [PMID 17174955, 33961781]; CTTN (IntAct/BioGRID) [PMID 28877994, 36042349]; CUL1 (IntAct/BioGRID) [PMID 21145461]; CUL2 (IntAct/BioGRID) [PMID 21145461, 35831314]; CUL3 (IntAct/BioGRID) [PMID 21145461, 35563538]; CUL4A (IntAct/BioGRID) [PMID 21145461, 35831314]; CUL4B (IntAct/BioGRID) [PMID 21145461, 28225217]; CUL5 (IntAct/BioGRID) [PMID 21145461]; CUL7 (BioGRID) [PMID 24711643]; CYB5A (BioGRID) [PMID 31536960]; CYB5R3 (BioGRID) [PMID 31536960]; CYLD (BioGRID) [PMID 27591049]; CYP11A1 (IntAct) [PMID 17174955].
HSPA5 interacts with CYP19A1 (IntAct) [PMID 17174955]; DAG1 (IntAct) [PMID 30914516]; DBN1 (BioGRID) [PMID 36042349]; DCAF1 (BioGRID/HPRD) [PMID 18332868, 35831314]; DCAF4L2 (BioGRID) [PMID 27158335]; DCAF7 (DIP) [PMID 20543829]; DCPS (BioGRID) [PMID 22863883]; DCUN1D1 (IntAct/BioGRID) [PMID 21145461]; DDB1 (BioGRID) [PMID 35831314]; DDIT3 (BioGRID) [PMID 28947141]; DDOST (IntAct/BioGRID) [PMID 17174955, 33957083]; DDRGK1 (BioGRID) [PMID 32807901]; DDX17 (BioGRID) [PMID 35831314]; DDX23 (BioGRID) [PMID 35831314]; DDX24 (IntAct/BioGRID/HPRD) [PMID 16169070, 35864588]; DDX28 (IntAct) [PMID 28892042]; DDX39B (BioGRID) [PMID 32989256, 35973989]; DDX3X (IntAct/BioGRID) [PMID 22810585, 34445801]; DDX5 (BioGRID) [PMID 35831314, 36042349]; DEAF1 (HPRD) [PMID 16169070]; DEFB107A (BioGRID) [PMID 33961781]; DEFB107B (BioGRID) [PMID 33961781]; DEFB110 (BioGRID) [PMID 33961781]; DGCR8 (BioGRID) [PMID 17765891]; DHFR2 (BioGRID) [PMID 33961781].
HSPA5 interacts with DHH (IntAct/BioGRID) [PMID 28514442, 33961781]; DHX15 (BioGRID) [PMID 35831314, 36042349]; DHX38 (BioGRID) [PMID 35831314]; DHX9 (BioGRID) [PMID 26344197, 35831314]; DIRAS2 (BioGRID) [PMID 35173535]; DLAT (IntAct) [PMID 28892042]; DLD (IntAct) [PMID 28892042]; DLST (IntAct/BioGRID) [PMID 17174955, 28892042, 36042349]; DMKN (IntAct) [PMID 22735594]; DNAJA1 (BioGRID) [PMID 26344197, 35271311]; DNAJA2 (BioGRID) [PMID 26344197, 35831314]; DNAJA4 (BioGRID) [PMID 26344197]; DNAJB1 (IntAct/BioGRID) [PMID 26496610, 35271311]; DNAJB11 (IntAct/BioGRID) [PMID 18923428, 20335166, 21217698, 24189400, 26085089, 26186194 and 4 more]; DNAJB12 (BioGRID) [PMID 33957083]; DNAJB4 (IntAct/BioGRID) [PMID 26496610]; DNAJB6 (BioGRID) [PMID 35271311]; DNAJB9 (BioGRID) [PMID 18400946, 33961781]; DNAJC1 (BioGRID/HPRD) [PMID 10777498, 26085089, 33957083]; DNAJC10 (IntAct/BioGRID/HPRD) [PMID 12411443, 18400946, 24189400, 33957083]; DNAJC16 (BioGRID) [PMID 33957083]; DNAJC17 (BioGRID) [PMID 26344197]; DNAJC19 (BioGRID) [PMID 22939629]; DNAJC2 (BioGRID) [PMID 26344197]; DNAJC25 (BioGRID) [PMID 33961781].
HSPA5 interacts with DNAJC3 (BioGRID) [PMID 26085089, 33957083]; DNAJC7 (BioGRID) [PMID 26344197, 35271311]; DNAJC8 (BioGRID) [PMID 26344197]; DNAJC9 (BioGRID) [PMID 26344197]; DNASE1L1 (IntAct/BioGRID) [PMID 30021884, 33961781]; DNASE1L2 (IntAct/BioGRID) [PMID 28514442, 33961781]; DNHD1 (IntAct/BioGRID) [PMID 30021884]; DNMT1 (BioGRID) [PMID 21745816]; DOCK7 (BioGRID) [PMID 35831314]; DOCK9 (IntAct/BioGRID) [PMID 30021884]; DPEP3 (IntAct/BioGRID) [PMID 28514442, 33961781]; DPH1 (BioGRID/HPRD) [PMID 11013075]; DPP4 (IntAct/BioGRID) [PMID 29887526, 34709727]; DPYSL5 (IntAct) [PMID 16169070]; DSP (IntAct/BioGRID) [PMID 30021884, 36042349]; DSTN (HPRD) [PMID 12514190]; DTNA (BioGRID) [PMID 20111909]; DUSP4 (IntAct/BioGRID) [PMID 31980649]; DUSP6 (IntAct/BioGRID) [PMID 31980649]; DVL2 (IntAct/BioGRID) [PMID 26496610, 34299191]; DYNC1H1 (BioGRID) [PMID 35831314]; DYNC1I2 (BioGRID) [PMID 35831314]; DYNLL1 (BioGRID) [PMID 35831314]; DYRK2 (BioGRID) [PMID 19287380]; E2F3 (IntAct) [PMID 22157815].
HSPA5 interacts with ECEL1 (BioGRID) [PMID 33961781]; EDC4 (IntAct/BioGRID) [PMID 26496610]; EDEM1 (BioGRID) [PMID 32423001]; EDEM3 (BioGRID) [PMID 28366632]; EED (BioGRID) [PMID 24457600]; EEF1A1 (BioGRID/HPRD) [PMID 12840015, 31536960, 35831314, 36042349]; EEF1AKMT3 (BioGRID) [PMID 23349634]; EEF1B2 (BioGRID) [PMID 36042349]; EEF1D (BioGRID) [PMID 36042349]; EEF1G (BioGRID/HPRD) [PMID 12840015, 35831314, 36042349]; EEF2KMT (BioGRID) [PMID 23349634]; EFEMP1 (IntAct/BioGRID) [PMID 27777122, 28514442, 33961781]; EFHD1 (BioGRID) [PMID 36042349]; EFHD2 (BioGRID) [PMID 36042349]; EFTUD2 (BioGRID) [PMID 28515276, 35831314]; EGFL6 (IntAct/BioGRID) [PMID 28514442, 33961781]; EGFL7 (BioGRID) [PMID 33961781]; EGFL8 (BioGRID) [PMID 33961781]; EGFLAM (BioGRID) [PMID 33961781]; EGFR (IntAct/BioGRID) [PMID 12471035, 15657067, 23956138, 24189400, 28065597]; EIF2AK3 (IntAct/BioGRID/HPRD) [PMID 11907036, 20371724, 26472337, 27187154, 27238082, 28534368]; EIF3D (BioGRID) [PMID 31669222]; EIF3L (BioGRID) [PMID 35831314]; EIF4A1 (BioGRID) [PMID 22939629, 36042349]; EIF4B (BioGRID) [PMID 35831314, 36042349].
HSPA5 interacts with EIF4E2 (BioGRID) [PMID 36042349]; EIF4G1 (IntAct/BioGRID) [PMID 24248602, 26496610]; EIF4G2 (IntAct/BioGRID) [PMID 26496610]; ELK1 (IntAct/BioGRID) [PMID 31980649]; ELOVL1 (BioGRID) [PMID 36042349]; EMC1 (BioGRID) [PMID 33957083]; EMC2 (BioGRID) [PMID 33957083]; EMC7 (BioGRID) [PMID 33957083]; EMID1 (BioGRID) [PMID 33961781]; EP300 (BioGRID) [PMID 25301734, 28947141, 33742100]; EPB41L2 (BioGRID) [PMID 35831314, 36042349]; EPHA7 (IntAct/BioGRID) [PMID 28514442, 33961781, 36736316]; EPHA8 (IntAct/BioGRID) [PMID 33961781, 35384245]; EPHB2 (BioGRID) [PMID 33961781]; EPPIN (IntAct/BioGRID) [PMID 28514442]; EPPIN-WFDC6 (IntAct/BioGRID) [PMID 28514442, 33961781]; EPRS1 (BioGRID) [PMID 35831314]; EPS15 (BioGRID) [PMID 19380743]; EPS15L1 (IntAct/BioGRID) [PMID 30021884]; ERAL1 (IntAct) [PMID 28892042]; ERAP2 (BioGRID) [PMID 33957083]; ERBB2 (IntAct/BioGRID) [PMID 24189400, 31980649, 35384245]; ERBB3 (IntAct/BioGRID) [PMID 24189400]; ERCC6 (BioGRID) [PMID 31722399]; ERH (BioGRID) [PMID 36042349].
HSPA5 interacts with ERLEC1 (BioGRID) [PMID 18264092, 21118962]; ERLIN2 (IntAct/BioGRID) [PMID 21343306, 26186194, 28514442, 33961781]; ERN1 (IntAct/DIP/BioGRID/HPRD) [PMID 12637535, 21118962, 26551274, 27238082, 32149426]; ERO1A (BioGRID) [PMID 33957083]; ERO1B (BioGRID) [PMID 33957083, 33961781]; ERP29 (BioGRID/HPRD) [PMID 9492298, 33957083]; ESR1 (IntAct/BioGRID) [PMID 21182205, 27483141]; ESRRB (BioGRID) [PMID 24189400]; ETFBKMT (BioGRID) [PMID 23349634]; EWSR1 (BioGRID) [PMID 24189400]; EZH2 (BioGRID) [PMID 36517590]; F8 (HPRD) [PMID 9305856]; FAF1 (BioGRID) [PMID 28443643]; FAF2 (IntAct/BioGRID) [PMID 26496610]; FAM187B (IntAct/BioGRID) [PMID 26186194, 28514442, 33961781]; FAM20C (BioGRID) [PMID 32149426]; FANCD2 (BioGRID) [PMID 31180492]; FAS (BioGRID) [PMID 18787411]; FASN (IntAct/BioGRID) [PMID 26496610, 35831314]; FASTKD2 (IntAct) [PMID 28892042]; FASTKD3 (IntAct) [PMID 20869947]; FAU (BioGRID) [PMID 36042349]; FBLN7 (IntAct/BioGRID) [PMID 26186194, 28514442, 33961781]; FBP1 (BioGRID) [PMID 32041737]; FBXO25 (BioGRID) [PMID 20473970].
HSPA5 interacts with FBXO43 (BioGRID) [PMID 34645483]; FBXO6 (BioGRID) [PMID 22268729]; FBXO7 (BioGRID) [PMID 27503909]; FCHSD2 (IntAct/BioGRID) [PMID 18654987]; FCN1 (BioGRID) [PMID 33961781]; FCN3 (BioGRID) [PMID 33961781]; FGD5 (BioGRID) [PMID 33762435]; FIBIN (BioGRID) [PMID 33961781]; FKBP10 (BioGRID) [PMID 33957083]; FKBP9 (BioGRID) [PMID 31536960]; FLII (BioGRID) [PMID 36042349]; FLNA (BioGRID) [PMID 35831314, 36042349]; FLNB (BioGRID) [PMID 35831314, 36042349]; FLNC (BioGRID) [PMID 36042349]; FLT4 (IntAct/BioGRID) [PMID 35384245]; FMNL1 (BioGRID) [PMID 23182705]; FMR1 (IntAct) [PMID 31413325]; FN1 (IntAct/BioGRID) [PMID 19738201]; FNIP1 (BioGRID) [PMID 26496610]; FOLR1 (BioGRID) [PMID 34185411]; FOXO1 (BioGRID) [PMID 36964488]; FSCN1 (BioGRID) [PMID 36042349]; FUCA2 (IntAct/BioGRID) [PMID 28514442, 33961781]; FUS (IntAct/BioGRID) [PMID 24189400, 25192599, 35831314]; FUT7 (BioGRID) [PMID 33961781].
HSPA5 interacts with FUT8 (BioGRID) [PMID 33961781]; FYN (IntAct/BioGRID) [PMID 31980649]; FZR1 (BioGRID) [PMID 33306668]; G0S2 (BioGRID) [PMID 33961781]; G3BP1 (BioGRID) [PMID 36042349]; GAA (BioGRID) [PMID 33961781]; GAB2 (IntAct/BioGRID) [PMID 31980649]; GABARAP (IntAct) [PMID 20562859]; GABARAPL1 (IntAct) [PMID 20562859]; GABARAPL2 (IntAct) [PMID 20562859]; GABRA1 (BioGRID) [PMID 36030824]; GAL (BioGRID) [PMID 33961781]; GALC (BioGRID) [PMID 33961781]; GALNS (BioGRID) [PMID 33961781]; GANAB (BioGRID) [PMID 33957083]; GAPDH (IntAct) [PMID 17174955]; GAPDHS (BioGRID) [PMID 36042349]; GAPVD1 (BioGRID) [PMID 35831314]; GARS1 (BioGRID) [PMID 35831314]; GAST (BioGRID) [PMID 33961781]; GATA4 (BioGRID) [PMID 35182466]; GBA1 (IntAct) [PMID 17174955]; GCNT1 (BioGRID) [PMID 33961781]; GDF11 (BioGRID) [PMID 33961781]; GDF15 (BioGRID) [PMID 33961781].
HSPA5 interacts with GFAP (BioGRID) [PMID 24189400]; GGH (BioGRID) [PMID 33961781]; GHITM (IntAct/BioGRID) [PMID 26496610]; GHRL (BioGRID) [PMID 33961781]; GJB1 (BioGRID) [PMID 30737405]; GLB1 (IntAct) [PMID 17174955]; GLB1L2 (IntAct/BioGRID) [PMID 28514442, 33961781]; GLB1L3 (BioGRID) [PMID 26186194]; GLDC (BioGRID) [PMID 34244482]; GLIPR1 (BioGRID) [PMID 23333597]; GLRX3 (BioGRID) [PMID 36042349]; GLT8D2 (BioGRID) [PMID 26186194]; GNAI2 (BioGRID) [PMID 36042349]; GNAI3 (BioGRID) [PMID 36042349]; GNAS (BioGRID) [PMID 36042349]; GNB1 (BioGRID) [PMID 36042349]; GNB1L (BioGRID) [PMID 33957083]; GNB2 (BioGRID) [PMID 36042349]; GNRH1 (IntAct/BioGRID) [PMID 28514442]; GOLGA4 (BioGRID) [PMID 35831314]; GORASP2 (BioGRID) [PMID 35271311]; GPATCH3 (IntAct/BioGRID) [PMID 30021884]; GPC4 (BioGRID) [PMID 33961781]; GPC5 (BioGRID) [PMID 33961781]; GPRASP1 (IntAct/BioGRID) [PMID 30021884].
HSPA5 interacts with GPS1 (BioGRID) [PMID 35831314]; GPX7 (BioGRID) [PMID 23123197]; GRAMD1A (BioGRID) [PMID 33957083]; GRB10 (IntAct/BioGRID) [PMID 31980649]; GRB2 (IntAct/BioGRID) [PMID 12577067, 19380743, 20936779, 31980649, 35831314]; GRHL1 (IntAct) [PMID 35013237]; GRIA1 (HPRD) [PMID 10461883]; GRIN2C (BioGRID) [PMID 33961781]; GRIN3B (BioGRID) [PMID 33961781]; GRN (IntAct) [PMID 26370502]; GSK3A (IntAct/BioGRID) [PMID 30824926]; GSK3B (BioGRID) [PMID 22460328, 30711629]; GSPT1 (BioGRID) [PMID 35831314]; GSR (BioGRID) [PMID 33957083]; GSTM3 (BioGRID) [PMID 35831314]; GUSB (IntAct) [PMID 17174955]; GUSBP1 (IntAct) [PMID 32814053]; GZMH (BioGRID) [PMID 33961781]; H1-2 (BioGRID) [PMID 35831314]; H2AC11 (IntAct) [PMID 24463511]; H2AC13 (IntAct) [PMID 24463511]; H2AC15 (IntAct) [PMID 24463511]; H2AC16 (IntAct) [PMID 24463511]; H2AC17 (IntAct) [PMID 24463511]; H2AX (BioGRID) [PMID 16522924, 35831314].
HSPA5 interacts with H2BC14 (BioGRID) [PMID 35831314]; H3C1 (BioGRID) [PMID 26527279]; H3C10 (BioGRID) [PMID 26527279]; H3C11 (BioGRID) [PMID 26527279]; H3C12 (BioGRID) [PMID 26527279]; H3C2 (BioGRID) [PMID 26527279]; H3C3 (BioGRID) [PMID 26527279]; H3C4 (BioGRID) [PMID 26527279]; H3C6 (BioGRID) [PMID 26527279]; H3C7 (BioGRID) [PMID 26527279]; H3C8 (BioGRID) [PMID 26527279]; H4C1 (BioGRID) [PMID 30804502, 35831314, 36042349]; H4C11 (BioGRID) [PMID 30804502, 35831314, 36042349]; H4C12 (BioGRID) [PMID 30804502, 35831314, 36042349]; H4C13 (BioGRID) [PMID 30804502, 35831314, 36042349]; H4C14 (BioGRID) [PMID 30804502, 35831314, 36042349]; H4C15 (BioGRID) [PMID 30804502, 35831314, 36042349]; H4C16 (BioGRID) [PMID 30804502, 35831314, 36042349]; H4C2 (BioGRID) [PMID 30804502, 35831314, 36042349]; H4C3 (BioGRID) [PMID 30804502, 35831314, 36042349]; H4C4 (BioGRID) [PMID 30804502, 35831314, 36042349]; H4C5 (BioGRID) [PMID 30804502, 35831314, 36042349]; H4C6 (BioGRID) [PMID 30804502, 35831314, 36042349]; H4C8 (BioGRID) [PMID 30804502, 35831314, 36042349]; H4C9 (BioGRID) [PMID 30804502, 35831314, 36042349].